Set: Cyclocephaly
Species: Homo sapiens
Database: Enrichr library DisGeNET
Set type: genes associated with a disease
Resource: https://www.disgenet.org

Genes (14):
FRAS1 FREM1 FREM2 GRIP1 LSS OTX2 PRRX1 RAB18 SHH SIX3 SMAD2 SOX11 TBC1D20 TSC1
